# spermidine transport

Organism: Macaca mulatta
Source: Gene Ontology annotations
Aspect: biological process
Evidence codes: IEA electronic annotation

The directed movement of spermidine, N-(3-aminopropyl)-1,4-diaminobutane, a polyamine formed by the transfer of a propylamine group from decarboxylated S-adenosylmethionine to putrescine, into, out of or within a cell, or between cells, by means of some agent such as a transporter or pore.

Genes annotated directly (3):
- POU2F2 (POU class 2 homeobox 2): involved in, IEA
- SLC18B1 (solute carrier family 18 member B1): involved in, IEA
- SLC22A1 (solute carrier family 22 member 1): involved in, IEA

Further genes annotated to more specific terms (1):
- SLC22A16 (solute carrier family 22 member 16)

Identifier: GO:0015848
Parent terms: is a polyamine transport
Child terms with annotated genes: spermidine transmembrane transport (1)
